# Kinome_2049

Organism: Homo sapiens
Source: DSigDB
Evidence: kinase inhibitor profiling, Roche panel

Targets (1):
- MAPK8 (mitogen-activated protein kinase 8): Ki 7.94328 nM
